GO term: positive regulation of pyrimidine-containing compound salvage
Species: Candida dubliniensis CD36
Database: Gene Ontology annotations
Description: Any process that activates or increases the frequency, rate or extent of pyrimidine-containing compound salvage.
Identifier: GO:1903931
Synonyms: up regulation of pyrimidine-containing compound salvage; up-regulation of pyrimidine-containing compound salvage; upregulation of pyrimidine-containing compound salvage
Parent terms: is a positive regulation of biosynthetic process; is a regulation of pyrimidine-containing compound salvage
Regulates: positively regulates pyrimidine-containing compound salvage
Aspect: biological process
Evidence codes: IEA electronic annotation

Genes annotated directly (1):
- ZCF19 (Zcf19p): acts upstream of or within, IEA
